monocyte activation involved in immune response
Rattus norvegicus, Gene Ontology annotations

The change in morphology and behavior of a monocyte resulting from exposure to a cytokine, chemokine, cellular ligand, or soluble factor, leading to the initiation or perpetuation of an immune response.

Identifier: GO:0002280
Parent terms: is a myeloid cell activation involved in immune response; is a monocyte activation
Aspect: biological process
Evidence codes: IEA electronic annotation; ISO sequence orthology

Genes annotated directly (1):
- Dysf (dysferlin): acts upstream of or within, ISO | involved in, IEA
